# smarcal1

Organism: Danio rerio
Source: FishEnrichr library GO Biological Process 2018
Set type: genes annotated to a Gene Ontology biological process

Genes (15):
znf652 chd1l park7 zranb3 usp16 si:ch211-253b8 zdhhc16a kin rpa1 zbtb7a polk rad1 ticrr nek12 ercc6
